Gene list: LINC02517
Species: Homo sapiens
Database: Enrichr library lncHUB lncRNA Co-Expression
Set type: genes whose expression correlates most with the named gene across public RNA-seq samples
Resource: https://amp.pharm.mssm.edu/lnchub/

Genes (100):
- ACTA2 (actin alpha 2, smooth muscle)
- ACTG2 (actin gamma 2, smooth muscle)
- ADAM33 (ADAM metallopeptidase domain 33)
- ADAMTS19 (ADAM metallopeptidase with thrombospondin type 1 motif 19)
- ADRB3 (adrenoceptor beta 3)
- ANGPTL1 (angiopoietin like 1)
- ASB2 (ankyrin repeat and SOCS box containing 2)
- ASB5 (ankyrin repeat and SOCS box containing 5)
- BAG2 (BAG cochaperone 2)
- C8orf88 (chromosome 8 open reading frame 88)
- CACNA1C (calcium voltage-gated channel subunit alpha1 C)
- CBLN1 (cerebellin 1 precursor)
- CCIN (calicin)
- CDC42EP3 (CDC42 effector protein 3)
- CFL2 (cofilin 2)
- CHRDL2 (chordin like 2)
- CHRM2 (cholinergic receptor muscarinic 2)
- CNN1 (calponin 1)
- CSRP1 (cysteine and glycine rich protein 1)
- DACT3 (dishevelled binding antagonist of beta catenin 3)
- DCX (doublecortin)
- DES (desmin)
- EMILIN1 (elastin microfibril interfacer 1)
- FBXL22 (F-box and leucine rich repeat protein 22)
- FBXL7 (F-box and leucine rich repeat protein 7)
- FHL3 (four and a half LIM domains 3)
- FILIP1 (filamin A interacting protein 1)
- GLIPR2 (GLI pathogenesis related 2)
- GPBAR1 (G protein-coupled bile acid receptor 1)
- HAND1 (heart and neural crest derivatives expressed 1)
- HOXA11 (homeobox A11)
- HSPB7 (heat shock protein family B (small) member 7)
- IL17B (interleukin 17B)
- ILK (integrin linked kinase)
- INPP5A (inositol polyphosphate-5-phosphatase A)
- IRAG1 (inositol 1,4,5-triphosphate receptor associated 1)
- ITGA8 (integrin subunit alpha 8)
- ITGB1BP2 (integrin subunit beta 1 binding protein 2)
- JPH2 (junctophilin 2)
- KANK2 (KN motif and ankyrin repeat domains 2)
- KCNH2 (potassium voltage-gated channel subfamily H member 2)
- KCNMB1 (potassium calcium-activated channel subfamily M regulatory beta subunit 1)
- LGI2 (leucine rich repeat LGI family member 2)
- LMOD1 (leiomodin 1)
- LSM11 (LSM11, U7 small nuclear RNA associated)
- MINDY3 (MINDY lysine 48 deubiquitinase 3)
- MRGPRF (MAS related GPR family member F)
- MSRB3 (methionine sulfoxide reductase B3)
- MYH11 (myosin heavy chain 11)
- MYL7 (myosin light chain 7)
- MYL9 (myosin light chain 9)
- MYLK (myosin light chain kinase)
- MYOCD (myocardin)
- MYOM1 (myomesin 1)
- NEXN (nexilin F-actin binding protein)
- NPPB (natriuretic peptide B)
- OSR2 (odd-skipped related transciption factor 2)
- OSTN (osteocrin)
- PCSK7 (proprotein convertase subtilisin/kexin type 7)
- PDLIM3 (PDZ and LIM domain 3)
- PDLIM7 (PDZ and LIM domain 7)
- PDZRN3 (PDZ domain containing ring finger 3)
- PGM5 (phosphoglucomutase 5)
- PKIG (cAMP-dependent protein kinase inhibitor gamma)
- PLEKHO1 (pleckstrin homology domain containing O1)
- PLN (phospholamban)
- POMGNT2 (protein O-linked mannose N-acetylglucosaminyltransferase 2 (beta 1,4-))
- POPDC2 (popeye domain cAMP effector 2)
- PPP1R12B (protein phosphatase 1 regulatory subunit 12B)
- PPP1R14A (protein phosphatase 1 regulatory inhibitor subunit 14A)
- PRDX6 (peroxiredoxin 6)
- PRL (prolactin)
- PTGES3L (prostaglandin E synthase 3 like)
- RAB23 (RAB23, member RAS oncogene family)
- RAMP1 (receptor activity modifying protein 1)
- RASD2 (RASD family member 2)
- RBM24 (RNA binding motif protein 24)
- RNF115 (ring finger protein 115)
- RSPO3 (R-spondin 3)
- SEL1L2 (SEL1L2 adaptor subunit of SYVN1 ubiquitin ligase)
- SELENOM (selenoprotein M)
- SERTM2 (serine rich and transmembrane domain containing 2)
- SETMAR (SET and mariner transposase domain methyltransferase)
- SGCA (sarcoglycan alpha)
- SMTN (smoothelin)
- SPEG (striated muscle enriched protein kinase)
- SYNPO2 (synaptopodin 2)
- TAC3 (tachykinin precursor 3)
- TACR2 (tachykinin receptor 2)
- TAF10 (TATA-box binding protein associated factor 10)
- TAGLN (transgelin)
- TCF23 (transcription factor 23)
- TGFB1I1 (transforming growth factor beta 1 induced transcript 1)
- TIPE3 (TNF alpha induced protein 8 like 3)
- TMEM200B (transmembrane protein 200B)
- TNNT2 (troponin T2, cardiac type)
- TPM1 (tropomyosin 1)
- TPM2 (tropomyosin 2)
- TSHB (thyroid stimulating hormone subunit beta)
- TSPAN2 (tetraspanin 2)
